Organism: Caenorhabditis elegans
Source: Alliance of Genome Resources curated wild-type expression

Genes expressed here (3):
- egl-18 (Putative transcription factor egl-18): (Nematoda Life Stage, in situ reporter) PMID:11532911
- elt-6 (Transcription factor elt-6): (Nematoda Life Stage, in situ reporter) PMID:11532911
- hlh-1 (Myoblast determination protein 1 homolog): (Nematoda Life Stage, immunohistochemistry) PMID:2175254

Structure: MSpappap
Embryonic cell of pedigree MSpappap.
Identifier: WBbt:0006426
Parent terms: is a body wall muscle cell from MS lineage; is a embryonic cell; is a VMR
